Set: URN1
Species: Saccharomyces cerevisiae
Database: YeastEnrichr library PPI Hubs BioGRID 2018
Set type: interaction partners of the named gene

Genes (217):
PSP2, BCK1, PHB1, CEF1, ENO2, RPL40A, LSG1, EDC3, PUF3, FAS1, TPI1, SLM1, SWE1, TPS2, PAN1, SMD2, UBI4, IVY1, RPS23A, FUN12, HSC82, TIF4631, ACC1, GPP2, URN1,
YDR061W, STE12, RPA49, BFR2, PWP1, NUG1, FKS1, SYP1, CMK2, RSE1, RPL30, RVB1, PAT1, RPS8A, FAS2, RPT3, VMA2, SPO12, SSE2, SMB1, HIS4, HSP104, CBF5, RPS14A, NPT1,
NPL3, CDC33, ALB1, LAM6, UTP22, TRA1, BNA5, YIL060W, SNT309, SAM1, ECM1, PRP8, YHR020W, CLU1, RPS20, ATP2, HSH155, SMT3, PRP9, LSP1, MLS1, CMK1, LSM12, PRP19, NOP56,
TIF34, TFG2, AIM4, YAP1, NVJ2, AMD1, ESA1, PET9, RPL9B, IMD4, IMA1, MRPL13, ABF2, NAM7, GND1, PDR5, MNP1, SRV2, SSA2, TIM44, YJR096W, DBP2, MLC1, NTC20, ABZ1,
FBA1, CLF1, PFK1, PIL1, YME1, ATP17, YCK1, RNR4, PRP2, ADE12, CYR1, KRE2, PFK2, GPM1, SUM1, RPO21, MPT5, SPT5, IPP1, APC1, PDR1, SNT1, IMD2, DEF1, SWI3,
TOP2, DHH1, RVB2, RPG1, MUK1, NOP58, CDC48, RPT1, IMD3, REB1, CKA1, SAC3, PRK1, GIS2, MRX18, ARP2, ECM16, GPM3, SET3, TFG1, RPL24B, CUS1, PRP45, PTP1, TPK1,
ENO1, MDJ1, NEW1, SVL3, TDA3, CCR4, RPL5, VMA1, SUI3, GUS1, TIF4632, RRP5, RPL24A, SUP35, TEF4, CDC16, ADE17, BNI1, NOP1, HSH49, TKL1, ACB1, CMD1, SIP2, URA2,
RPS18A, SSD1, ADH1, BGL2, YMR315W, RVS161, RPS9B, HER1, ASK10, PRP46, YCK2, HHF1, PCK1, MAK5, YGR130C, STM1, GPP1, RTT103, SEC16, GPH1, RGA2, ENT5, FAA4, LEA1, RPL28,
NET1, BUD31, NUP60, TCB3, PDC1, RPS31, THI80, SNU114, PGK1, UBP3, BRR2, BMH1, HCR1, PRT1, TAL1, OSH6, GOR1
